Organism: Rattus norvegicus
Source: Rat Genome Database disease ontology annotations
Evidence codes: ISO sequence orthology

Genes annotated directly (1):
- Gjb4 (gap junction protein, beta 4): ISO from OMIM; ISO from ClinVar PMID:11017804

Disease: erythrokeratodermia variabilis et progressiva 2
An erythrokeratodermia variabilis that is characterized by persistent plaque-like or generalized hyperkeratosis and transient red patches of variable size, shape, and location and that has material basis in heterozygous mutation in the gene encoding connexin-30.3 (GJB4) on chromosome 1p34.
Identifier: DOID:0080248
Synonyms: EKVP2; GJB4-RELATED CONDITION; GJB4-RELATED DISORDERS
Parent terms: is a erythrokeratodermia variabilis; is a autosomal dominant disease
